Organism: Homo sapiens
Source: miEAA, NPInter mature

microRNAs (65):
- hsa-miR-103a-2-5p
- hsa-miR-106a-3p
- hsa-miR-1205
- hsa-miR-1237-3p
- hsa-miR-128-3p
- hsa-miR-140-3p
- hsa-miR-143-3p
- hsa-miR-149-3p
- hsa-miR-15b-5p
- hsa-miR-16-1-3p
- hsa-miR-181a-2-3p
- hsa-miR-186-3p
- hsa-miR-190a-5p
- hsa-miR-190b-5p
- hsa-miR-1911-3p
- hsa-miR-195-3p
- hsa-miR-200b-5p
- hsa-miR-200c-3p
- hsa-miR-205-5p
- hsa-miR-214-3p
- hsa-miR-224-3p
- hsa-miR-24-2-5p
- hsa-miR-29a-5p
- hsa-miR-29b-2-5p
- hsa-miR-3155a
- hsa-miR-3184-5p
- hsa-miR-3193
- hsa-miR-3194-5p
- hsa-miR-335-3p
- hsa-miR-409-5p
- hsa-miR-423-3p
- hsa-miR-424-5p
- hsa-miR-4269
- hsa-miR-429
- hsa-miR-4291
- hsa-miR-4329
- hsa-miR-484
- hsa-miR-488-3p
- hsa-miR-493-5p
- hsa-miR-497-3p
- hsa-miR-503-3p
- hsa-miR-504-5p
- hsa-miR-518d-3p
- hsa-miR-518e-3p
- hsa-miR-518f-3p
- hsa-miR-519a-3p
- hsa-miR-519b-3p
- hsa-miR-519c-3p
- hsa-miR-520c-3p
- hsa-miR-520f-3p
- hsa-miR-522-3p
- hsa-miR-523-3p
- hsa-miR-526a-5p
- hsa-miR-526b-3p
- hsa-miR-548s
- hsa-miR-589-3p
- hsa-miR-590-3p
- hsa-miR-6088
- hsa-miR-625-3p
- hsa-miR-627-5p
- hsa-miR-658
- hsa-miR-761
- hsa-miR-873-5p
- hsa-miR-92a-2-5p
- hsa-miR-96-5p

microRNA set: PVT1
